Parthenium hysterophorus: curated Gene Ontology annotations
Source: UniProt-GOA
Evidence codes: ISS sequence or structural similarity

pectinesterase activity (molecular function, GO:0030599)
- C0HMB4 (Pectinesterase): enables, ISS

extracellular region (cellular component, GO:0005576)
- C0HMB4: located in, ISS
